GO term: 3'-tyrosyl-DNA phosphodiesterase activity
Species: Macaca mulatta
Database: Gene Ontology annotations
Description: Catalysis of the hydrolysis of 3'-phosphotyrosyl groups formed as covalent intermediates (in DNA backbone breakage) between DNA topoisomerase I and DNA.
Identifier: GO:0017005
Parent terms: is a tyrosyl-DNA phosphodiesterase activity
Aspect: molecular function
Evidence codes: IBA biological aspect of ancestor; IEA electronic annotation

Genes annotated directly (1):
- TDP1 (tyrosyl-DNA phosphodiesterase 1): enables, IBA; IEA
